Organism: Rattus norvegicus
Source: Gene Ontology annotations
Aspect: biological process
Evidence codes: IMP mutant phenotype; ISO sequence orthology

Genes annotated directly (2):
- Ank3 (ankyrin 3): involved in, IMP PMID:21617128
- Tmem43 (transmembrane protein 43): acts upstream of or within, ISO

Further genes annotated to more specific terms (1):
Trdn

GO term: positive regulation of cell communication by electrical coupling
Any process that increases the frequency, rate or extent of cell communication via electrical coupling. Cell communication via electrical coupling is the process that mediates signaling interactions between one cell and another cell by transfer of current between their adjacent cytoplasms via intercellular protein channels.
Identifier: GO:0010650
Parent terms: is a positive regulation of cell communication; is a regulation of cell communication by electrical coupling
Regulates: positively regulates cell communication by electrical coupling
Child terms with annotated genes: positive regulation of cell communication by electrical coupling involved in cardiac conduction (1)
